# Renal sclerosis with hypertension

Organism: Homo sapiens
Source: Enrichr library DisGeNET
Set type: genes associated with a disease
Resource: https://www.disgenet.org

Genes (22):
- CYP4A11 (cytochrome P450 family 4 subfamily A member 11)
- CXCR6 (C-X-C motif chemokine receptor 6)
- DIANPH
- MIR192 (microRNA 192)
- ACTN4 (actinin alpha 4)
- GPR42 (G protein-coupled receptor 42)
- ADRA2B (adrenoceptor alpha 2B)
- ACE2 (angiotensin converting enzyme 2)
- CDKN2A (cyclin dependent kinase inhibitor 2A)
- LPAR2 (lysophosphatidic acid receptor 2)
- GRK4 (G protein-coupled receptor kinase 4)
- SSTR4 (somatostatin receptor 4)
- MTHFR (methylenetetrahydrofolate reductase)
- EDNRA (endothelin receptor type A)
- ADRA1A (adrenoceptor alpha 1A)
- ACKR3 (atypical chemokine receptor 3)
- APOL1 (apolipoprotein L1)
- BRS3 (bombesin receptor subtype 3)
- ACE (angiotensin I converting enzyme)
- ADRB1 (adrenoceptor beta 1)
- MPO (myeloperoxidase)
- MYH9 (myosin heavy chain 9)
